Organism: Homo sapiens
Source: Enrichr library DisGeNET
Set type: genes associated with a disease
Resource: https://www.disgenet.org

Genes (21):
TRPS1, UGT1A1, MIPEP, COL5A1, ATP6V1E1, ITGA7, ERMARD, SYNGAP1, GAMT, ATP6V0A2, SUOX, PEX13, COL1A1, ATRX, PMPCA, ATP6V1A, MECP2, COL5A2, GNB1, TMEM67, FGFR3

Gene set: Infantile muscular hypotonia
